# BXPC-3

Organism: Homo sapiens
Source: Harmonizome dataset Klijn et al., Nat. Biotechnol., 2015 Cell Line Gene Expression Profiles
Set type: cell line
Association: gene-cell line associations by differential expression of gene across cell lines
Measurement: gene expression by RNA-seq

Human pancreatic adenocarcinoma cell line, established from a 61 year old human female. (BRENDA Tissue and Enzyme Source Ontology, BTO_0001861)

High expression (584):
TBX6, GARIN5A, ZNF219, LPCAT4, AQP3, PLEKHA1, SLC9A1, PTK6, NECTIN1, LRRC8A, PPP1R13L, GPR153, IGFBP6, PORCN, EFNB1, CNN2, FKBP1A-SDCBP2, SDCBP2, ELF4, NHSL3, SOX7, PTPRU, ARHGAP23, PLCH2, CLSTN1,
AK8, PLXNA1, DGKA, BAG3, PPL, EFCAB14, AJUBA, DTX2P1-UPK3BP1-PMS2P11, LUZP1, DUSP7, PRR12, PLTP, TRPM4, SLC12A6, ZBTB7A, EFCAB14-AS1, WASF2, LTBP4, RAET1E-AS1, ZBTB45, ULBP2, ACTN4, MFN2, COL17A1, TNFRSF21,
REEP4, BLCAP, FXYD3, F3, SEMA4B, PAK6, MICALL1, ZDHHC7, ANXA11, TINAGL1, PLSCR3, ADAM8, PRDM11, SLC37A2, EFHD2, EPB41L1, EIF3C, BMP1, ALS2CL, SERINC2, DUOX1, SELENOW, TASP1, ERF, RARG,
ANO1, PPP1R13B, GCOM1, CNKSR1, PDZD2, APLP2, SRD5A1, C22orf23, PRAG1, AGRN, PJA1, DHRS1, PLEKHG3, LIPE, CNOT12, EMC10, ARHGEF18, FMR1-AS1, PRKD2, RRAS, SLC35C1, PRICKLE3, USP31, ITPKC, AFAP1L2,
CYP2S1, EPHB4, RAET1G, ZNF282, PPP1R12B, SPTLC1, KCNN4, TMC7, VILL, GPR157, DSG2, TMX2-CTNND1, CTNND1, CPTP, KLF5, UBN1, SH3BP1, MTMR1, AP2A1, NOL6, MIDN, JAG1, ENKUR, TNFRSF6B, GRK5,
MAP3K6, MUC4, PLCD3, ARHGEF16, TMEM256-PLSCR3, UBE3C, TRIP10, IRF3, FZD6, LILRB3, CDIN1, RTEL1-TNFRSF6B, SRGAP3, TPRG1L, BCR, SSH3, RSPH3, B3GNT7, CAPN1, FPGS, ZNF865, SMC1B, MOB3C, SLC4A11, TMBIM6,
ARAP1-AS2, MIR3615, ANK1, TNFRSF10A-DT, CLMB, PTAFR, UNC13D, SLC25A24, DGKH, SKI, CST3, CEACAM1, PLEKHG5, MTA2, RNF19B, PAN3-AS1, PROM2, SCAF1, CAV2, RXRA, SHKBP1, EXTL3, RAPGEFL1, NFKB1, ZNF574,
EHD2, SRC, INPP1, HDAC1, PPP4R4, ALDH1A3, NID2, PTGER4, SLC2A9, IFFO2, NECTIN2, VASP, UBOX5, MROH6, TOM1L2, TRIM7, FOSB, SEMA3F, EPS8L1, LDLRAP1, MYORG, RHBDF1, SFN, LOC100131262, HDAC7,
MAP1LC3A, EML2, CAPN12, SOX15, ERAP2, PLLP, ZNF185, RAP2B, LPCAT3, NUDT19, RAB22A, SOX13, EPN1, TMCO4, SLC2A6, TGM1, CAV1, C1QTNF6, ZNF526, PODXL, DLK2, CAPNS1, PLCB3, CMTM1, BCL10,
SH3BGRL3, DTX2, N4BP1, ORAI1, L3MBTL3, ZNF211, ZNF385A, MIPEPP3, FRMD8, PRSS36, RPRD1B, PXN-AS1, TES, PHLPP1, NMU, PFKFB2, GALNT1, CARD6, MEAK7, TAX1BP3, PPDPF, DENND2C, C4orf36, C1orf116, PLCXD2,
S1PR5, SULF2, GPC1, RAB43, HOXA3, EMP1, SPIN4, CCDC120, FGFR3, OPA3, TSPAN1, BICRA, VPS37B, TAPBPL, S100A2, CTSH, CD109, PCNA-AS1, MYOF, PEDS1, MDGA1, ECE1, MIR4745, FERMT1, LYPLA2,
KCP, LYPD3, PTPRE, MST1R, ZNF436, MRPL42P5, LOC100506411, KATNIP, EML3, DTX4, CMIP, PNKP, TMEM45A, AIG1, EIF3IP1, ERN2, PRXL2A, PRICKLE4, LTB4R2, NAPRT, HECA, MECR, VPS13D, NDE1, HES1,
GALNT12, STRIP2, CELSR1, DAAM1, RAI1, KCNK6, FAT2, DNAAF9, FAM110A, DEDD2, RALGDS, SREBF1, CORO2A, JMJD7-PLA2G4B, ETHE1, ZNF319, LOC100129550, LINC01465, CRYBG2, NIPAL1, PITX1, CTNNBIP1, ZNF783, PARP4, ADAM10,
TBC1D2B, LAMA5, POTEI, FERMT3, TMSB4X, FSCN1, TMEM181, SYPL1, LRP10, UBALD1, IL4R, LPAR5, LRCH4, CAPRIN2, TCF7L1, RBMS2, TAOK3, EXOC6B, NORAD, ZBTB32, YBX3, UPK3BL1, PCDH1, TRIP6, S100A11,
TAPBP, SNORA59A, PLK3, KLF3-AS1, SPEN, SIX4, MIR4695, STOM, VPS4B, PTPN1, MXD1, PTPRB, DDX60, TRAF7, GALNT11, UNC93B1, TRIM28, DSP, PLXNB2, FOXC1, BCL9L, SCARA3, LRP11, STK40, CSTF2,
MAST4, NKX3-1, ACOT11, DBT, CCDC146, NAPEPLD, CEL, GFOD1, ABHD17C, THEM6, SLK, LOC100130331, JAK2, DHRS3, OASL, LSR, ZC3H12A, LOC646626, PKP3, TMEM39B, DYNLT4, BCL2L12, LPXN, PLXNA2, ZNF525,
PRXL2B, ADGRG1, SLC45A4, UBOX5-AS1, SACK1H, KIAA0513, JUP, MED25, KLHL21, OSBPL3, ALDH16A1, TEP1, ITPK1, WHAMM, CDH3, PML, ENOX2, TMBIM1, PERP, TAF1, RRP7A, TNS4, GNA15, MMEL1, ACER3,
POLM, RHBDL2, EYS, INKA1, LOC100507546, PRKCH, PDLIM1, LRRC8C, STRN4, ALG1L1P, MMP14, MX2, LETM2, CNOT3, FLJ32255, PLA2G4B, ZNF600, LHPP, FLNB, RAB38, FHL3, FUT1, RDH13, FMR1, ZNF813,
ARAP3, TSPAN6, LITAF, PTGS1, MAP3K9, APEX2, NOL4L, WASL, MARK2, GNE, ZNF628, MAP7D1, MYH14, NUB1, ZXDB, PWWP2B, ITGA6, TNFRSF25, ELMO3, SNX12, TELO2, ARL4D, SLC20A2, POLR2J2, COXFA4L3,
PXN, POTEJ, CES2, AMMECR1, BTBD1, CYSRT1, EOGT, ZBTB5, ACAA1, PPIP5K1, PITPNM1, LAD1, PTGFRN, RCOR1, EPPK1, FAM3C, SLC12A9, FLNA, NDFIP2, PTGES, ORAI3, KNL1, TEAD3, HIVEP2, KRT7,
NEK11, TBC1D2, FAM53B, LOC100287837, TK2, ARAP1, PER2, POLR1G, ST6GALNAC2, LDLR, ARHGAP1, INPP5A, PYCARD-AS1, LPCAT2, RHOBTB2, ENTPD3, NRARP, LOC100507053, NBPF3, ZNF488, P2RX5-TAX1BP3, RIPOR1, CIC, CHMP4B, ARTN,
HNRNPUL1, SNX7, PROSER3, H19, SERPINB9, ANKDD1A, CATSPERZ, UPK2, MAPKBP1, LAPTM5, CTTNBP2NL, LY75-CD302, DPH6-DT, EHF, MECOM, CLPTM1, TRERF1, UBE2Q2, JMJD7, PKN2, SAMD9, TGFB1, COL12A1, STON2, RPS15,
ZNF212, SLC25A5-AS1, FER1L4, SPTBN2, CLDN1, PKM, STARD5, ATP13A2, XIAP, NAB1, VWA8, IRF1, MYO1D, TMOD3, SMAD3, RIOK3, ANKRD65, HELZ2, RNF10, RAPGEF3, ZFYVE21, FAM151A, ULBP3, SMG1P5, RAB14,
ACVR1C, MIR4754, JUNB, IFNGR1, ASCC3, ZDHHC5, PLXNB1, GLUL, WDR11

Low expression (973):
ANAPC16 PSAP ASCC1 PCGF6 USP47 ASTN2 LOC100507373 SUMO1P3 SAP30BP YWHAQ CHCHD3 ZBTB21 EIPR1 ACP1 CPSF3 ELAC1 BOLA3-DT NOL10 LOC100506473 NT5M CD81 ME2 CEP68 TMEM184C E2F6
MEX3C COL4A3 ARL16 A1BG-AS1 STX18 C2CD2 ADGRL1 PPID ZBTB49 SLC26A11 HAX1 GATB MRPL24 LOC100506679 MIR1226 SMAD4 MT-TS1 LSM3 NSL1 JMJD6 ERP29 SOD1 NLRC4 TBCE COA5
LOC100131347 SUZ12P1 CIMIP2B TMEM18 LIPT1 FARS2 MAP2K4 RIBC1 CFAP36 TATDN3 ZNF497 ATP6V1E2 PSMD4 CHRD MXD3 COX7A2L NT5DC3 RABL2A FLJ37201 FLJ41757 CEP43 ZMAT5 COX20 SNAI3 DNAH10
WDR53 MRPL33 ZRSR2 SNRPE SSR2 TAF1B ENDOV CLHC1 PREPL BNIP1 FOXP3 ZMYND10 FAM86EP CYB5R5 ID2 RNASEH1 ADAM17 KIDINS220 HNRNPU ASIC3 MYO15A RNASEH1-DT C4B_2 DRC9 MRPS23
ACACB RWDD2A SNORD42A ADAM22 ATP6V1C2 UFC1 MSL1 SAXO6 FAM114A2 LOC285819 ANP32CP FAM8A1 MIR3682 RHOQ VASH2 GPR146 TMEM9 ABHD1 NOPCHAP1 MYLK-AS1 SEPSECS-DT CCDC174 YAE1 PLCD4 YBEY
LOC100506844 SYCP3 SNF8 POLH RAB24 NARF RRM2 WDSUB1 LTAP1 PDIA6 CHPT1 NCBP2 PFN4 BBS7 MIR3917 CUTA PMVK UNK PKD1L2 DUSP12 GUSBP4 GNPAT TMEM44-AS1 CCDC112 MSTO1
CEP19 LRRC37B TIMM17A SPATC1L EFR3B POMT1 EPOR TRPC1 ZBED3-AS1 NDUFAF7 TSPOAP1-AS1 TMEM116 ADAM11 CHCHD4 SMARCE1 CCSAP ACAT1 SUPT4H1 RPL26L1 HS1BP3 MKKS VKORC1 PPM1D MTMR4 CDKL3
XPC GNA13 NIF3L1 TTN KIAA0319 RBM34 LOC100289495 RNF5P1 HPCAL1 LRRC23 MKLN1-AS NARF-IT1 LINC00933 SNORD51 CBY3 TSEN15 MTNAP1 GLT8D2 SNORD94 MYADML2 EIF2B4 GEMIN6 LRRC37BP1 SYP TDP2
USP32 PACC1 AAMDC GPR155 H2AC7 SRP19 MEX3B AMZ1 RIC8B LCA5L PCGF1 SCARNA16 FXR1 FBXO16 LMOD1 MIR548AA1 GTF2H2C TMPRSS6 TBX21 TACO1 C11orf65 LAMB2P1 RAD17 CERS2 MCM3AP-AS1
KANSL3 SLC1A4 NME1-NME2 FLJ42351 SGK2 PRKRA FTCD EIF1 ZNF815P SLC16A8 PIGC MSTO2P LARS1 TCP10L ILF2 TNFAIP8L2-SCNM1 UQCC6 MPV17 SCNM1 NENF ZNF639 MIR3651 AGAP5 PFDN6 TTLL1
TLK2 WDR41 SNORA84 PSMB4 NOTUM AGBL5 CDPF1 SLC41A2 ID2-AS1 HSPB6 SRP9 ZNF2 TAF7 CCT3 LOC100128908 LOC642852 C4orf46 NTPCR PPP2R5D PRPF3 EXOC4 MT-TL1 FTSJ3 XTBD1 C4B
C6orf52 CRIPAK FGF2 CBX1 RECK DOC2A HHIPL2 PROZ FAM228B PKN1 IWS1 RPL38 NCOA1 NME1 CABP7 SCOC-AS1 SUPT7L TSG101 SLC3A1 HCG27 POLR3C TMTC4 LINC00467 BPNT1 TAMALIN
MT-TI LPIN1 RAB33B SEPTIN4 RSAD1 GPC2 LINC00342 TPRKB NFU1 HSCB IFT27 RNU7-1 MPC2 SNORD98 DNAH12 RPL35A STXBP4 MIR1291 MFF CNIH2 PHB1 ACOT13 ITGB1BP1 DDX39A COQ8A
MTA3 DNAJC19 RPS27A CCZ1 VSIR SLC4A1AP RNF115 ZFHX2 MRPS5 EEF1G CIAO1 TDRKH HNRNPA3 BLTP3B TCTA SUMO1 MUSTN1 TTC13 LAMB2 TOMM6 METTL21A ADI1 CAPN11 LOC100507554 LONP1
C4A SRA1 PIGX MPHOSPH10 EME1 CYFIP2 FBXL19-AS1 GLI1 RCN3 PLEKHA3 NUDT6 ASNSD1 GTSE1-DT RPS6KC1 C11orf58 HDAC4 CYB5D1 PREB SLC29A4 TXNRD1 PNPLA7 PET100 KHK KCND1 RFESD
NT5C1B-RDH14 CCDC106 IRF7 RFC4 LOC100128164 TBCA C2orf76 SLC23A1 SIRT4 POLG2 CALCOCO2 CAMK1 SDHAP1 PDCL3 MTERF2 MIR4258 ANGEL2 ORMDL1 SGSH RPL37A DRC10 SLC4A5 MIR548D1 ENSA RSPH4A
TRMT61B RPS3A CCDC125 FICD GABARAP TSNAXIP1 NDUFB3 ZNF638 LOC401052 MARCHF2 SUMO2 AARSD1 GAA CBX8 MESP1 ZSWIM7 WDR83 SNED1 EIF2D FKBP7 MRPL9 HTT MATR3 SLC39A5 MIR4647
PGM5P2 ITGAL PDK2 MAD2L1BP GHRLOS ZNF333 SH3BGR TAF9 FAM171A2 PTCH2 MIR4453HG LINC00471 JAKMIP3 HEXIM2 NME2 MRPL27 ADAMTS13 TRAPPC12 MT-TW B4GALT3 GPANK1 IFTAP LOC100506127 LOC440028 AKAP5
METTL23 FBXO15 RDH14 DNAAF8 MEGF9 SMARCAL1 ELP6 H3C4 FAM227A PRR3 UBE2Q1 METAP1D UCK1 USP13 BICD1 MICOS13 YIPF4 LOC100130357 VCF2 SNRNP27 NBPF15 SNRPG GPD1L NREP FLRT1
MLX TSSK3 NAT9 MRPL47 KIAA1549 SEC22C CNIH4 SCNN1D GSDMA GPATCH11 IQCN CNBD2 SNAI3-AS1 CGRRF1 RHBDL3 TECTA YWHAEP1 GTF2H4 SF3B6 MFN1 CACNA1I TRPV1 TMEM65 BABAM2-AS1 CACYBP
VTN PDE6G HSPA13 ACTL6A PDXP ARID3C NHP2 ETFBKMT COA6 NT5C3B VMA12 AGPAT1 CAMLG KDM3A HINT1 CPSF4L PSMC3IP PAK2 ZNF562 MIR632 RPL31 TOMM7 SNAP47 TRIM36 C2orf92
FLOT1 PPP3R1 ABCA3 CSGALNACT2 OGG1 MED1 RAB1A CALM2 ANKRD23 NFKBIL1 FLJ21408 DNAJB7 ARSG MTERF4 LOC100507437 MIR1279 ATP6V1G2 TBCEL BLTP3A PSMC5 CCHCR1 PSIP1 MT-TQ THTPA CHTOP
C3orf18 MT-TF LOC100506014 SUCO SLC66A3 NAA15 EGLN1 RPAIN LOC100129215 GNAZ RPL23P8 MIR1244-2 RIN3 OST4 DEGS1 ARNT RPS7 LOC100287042 RAG2 TXNDC15 ACAD10 APIP RNF144A A1BG PHLPP2
LZTR1 BKGD BBOF1 EIF1B SMIM7 LOC100507670 SMIM20 PILRA SETD9 BBIP1 PLXDC1 LDHA TOMM20 KIF28P ATP5PD COX11 USP30 TSPYL2 COQ5 PIP4K2B ZNF514 CDC34 FAM117A SNORD4B HAUS3
MCM3AP ZC3H15 NUDT2 ANKRD54 RUNDC3B ITGAX GDF9 NELFE PSMG3-AS1 TLE6 RPS14 RPL6 RETREG2 PFKFB4 MSH5 CETN3 RPS18 CFAP210 MSH5-SAPCD1 MCRIP1 PHOX2A PPP1R9B NAALAD2 DNHD1 UNC13B
DMAC1 SMIM11 DNAL4 DCAF6 PQBP1 SMG8 EIF3L ITIH4 DET1 SCRN3 ZMAT3 LRRC27 FARSB CCDC74A ADSL CENPO CREB3L4 MEX3A CCDC107 ERCC3 AMZ2P1 PYGO2 SLCO4A1-AS1 WHRN MDS2
CASC3 IGF2BP1 TMCC1-DT SCLY GNAO1 H3-3A KCNAB3 STC2 LYRM4 KRABD4 SAP30 TMEM14A PITPNA-AS1 AXIN2 PRMT9 MRPL45 TSPAN10 LOC100294145 IFT172 KDM1B NTAN1 LAMTOR2 CMC1 GBA1LP KGD4
PSMD3 POLR2D CRADD NOL7 ZNF182 FH ATP7B ZNF250 DGKD CCP110 DNAAF1 IAH1 LINC01061 HPF1 AP1S2 CHRNB2 PMM1 NDUFC1 MIR7-1 PFDN2 GET1 MRPL22 DAPK2 MORN2 ALKBH2
ZSCAN2 MYO1H TEX261 EMILIN1 LINC00310 MTIF2 PSMD14 RPS27L SAC3D1 LINC00294 ANP32E ATP5MC2 TMEM128 SNAPIN FAHD2CP CHML PCSK4 RSPH9 RPS10-NUDT3 RETREG1 NAXE CFAP61 ICOSLG PRKACA PAPPA
COLQ NUDT13 COPS9 JADE1 DENND1A GPN1 TMEM120A NDUFA13 BNIP3 STK16 LOC100507291 ODAD4 VPS72 NDUFA2 LDHAL6A DLEU1 MORF4L2-AS1 MIR4453 SNORA3A MISO1 CHCHD2 PPIP5K2 BABAM1 B3GNT1 PJVK
PPM1G LNPK MRPL45P2 DAP3 MIR4426 AATF ZEB1-AS1 SSB PPFIA4 TSACC SLC25A3 ARLN SLCO4A1 CNNM2 SEC61G EMID1 NDUFAF2 DIXDC1 OSER1-DT ZNF251 ZNF853 ASNS MRM3 MRPS16 COG1
MCEE NAALADL1 MPP1 AMOT TLR9 SBF2-AS1 ELMOD3 IFT81 ASRGL1 RNASEH2C COPRS MIR600 LMF1 TTLL3 TMEM220 INPP5K SPDYA FUNDC1 RUBCN TTC7B PPP2R3B SEPT5-GP1BB ALMS1 HDAC6 SLC35B1
SLC25A19 WDCP LOH12CR2 COIL SCAMP3 H2AC20 WDPCP KRTCAP2 SLC9B1 E2F5 SCIMP CHST3 PRADC1 MT-TH LINC00663 LOC646214 AFMID RASSF2 CCT7 SLC25A45 ZNF627 PTRH2 SNAPC3 LOC81691 POTEKP
SOX12 ZNF271P FSD1L VPS26C SGTB DDX41 ZNF674 METTL2A CCDC167 RAB3A TIMM10 APPBP2 CCDC43 FECH RUFY3 FLJ37035 C1orf216 UQCC2 ENO2 POGZ SEPTIN5 ZNF678 SNX24 ATP5MK SCAMP1-AS1
CLDN15 LOC100510710 DENND5A LSM7 METTL13 DHPS GEMIN8 DPH3 APC POLR2H NUCB2 LOC113230 SOCS7 UBE2T GSTA4 LOC440300 MYL6B ALYREF SRP14-DT THOC5 FBXO9 FNIP2 TSN ODC1 ACSBG2
OSGEPL1 TIMM23 NSA2 SLC2A11 MRPS18B SCAMP1 STX2 LOC100130950 SIL1 TRAM2-AS1 ASPSCR1 SAT2 CNOT8 UAP1 MGST3 MT-TT KCNIP2-AS1 ARL8A CXXC5 PWP1 BLTP1 SRP68 EPRS1 LOC730101 RP9P
SNORA68 ZSCAN16-AS1 GAS5-AS1 RABIF PPOX MRPS14 LOC100505716 MRPS21 SUGP2 ASMTL-AS1 MTR SLC11A1 MORN4 TMEM79 TTC1 H4C3 IRAG1 TMEM177 MRPL10 MT-TR TFR2 BMP8A RND2 ZNF25 ZNF346
UBE2F-SCLY PSEN2 C17orf75 TSSK2 TMEM263 RTN3 NHEJ1 MYH10 APOE HSD17B10 CACNB2 NUDT17 YPEL1 MZT2B S100A5 RUMY2 TSLIG3A SH3BP5 TRIM39 RPS27 YJU2B COX15 C1QTNF12 ORMDL3 TRIM3
PSPN LSM2 CFAP410 LOC100508408 CEP57L1 SMO LINC00652 RAB6B GRK3 PSPH TTC21B DPYSL2 PPP1CC GPATCH4 FTCDNL1 MTHFD2 CBS SLC10A5 MTX1 STKLD1 UQCRHL AOC2 FIG4
